GO term: camera-type eye photoreceptor cell differentiation
Species: Gallus gallus
Database: Gene Ontology annotations
Description: The process in which a relatively unspecialized cell acquires the specialized features of a photoreceptor cell in a camera-type eye.
Identifier: GO:0060219
Parent terms: is a eye photoreceptor cell differentiation; part of neural retina development; part of retina morphogenesis in camera-type eye
Child terms with annotated genes: retinal cone cell differentiation (3); retinal rod cell differentiation (2)
Aspect: biological process
Evidence codes: IBA biological aspect of ancestor; IDA direct assay; IEA electronic annotation; IEP expression pattern; ISS sequence or structural similarity

Genes annotated directly (5):
- DSCAM (DS cell adhesion molecule): involved in, IDA PMID:18216854; IEA
- DSCAML1 (DS cell adhesion molecule like 1): involved in, IDA PMID:18216854; IEA
- PROM1 (prominin 1): involved in, IBA; IEA
- SDK2 (sidekick cell adhesion molecule 2): involved in, IEA; ISS
- WNT2B (Wnt family member 2B): involved in, IEP PMID:16854977

Further genes annotated to more specific terms (4):
- CRB2 (crumbs 2, cell polarity complex component)
- RORB (RAR related orphan receptor B)
- THY1 (Thy-1 cell surface antigen)
- SAMD7 (sterile alpha motif domain containing 7)
